# Integrin alpha2-beta1 complex

Organism: Homo sapiens
Source: Enrichr library Jensen COMPARTMENTS
Set type: proteins located in a subcellular compartment
Resource: http://compartments.jensenlab.org/

Genes (98):
AGL AK7 ARMCX1 ATAT1 B3GAT1 B3GNT6 CD2 CD34 CD36 CD4 CD44 CD58 CD69 CD8A CD9 CDH1 CHAD CLEC1B CLPS CLSTN2 CNTN6 COL3A1 CSPG4 CTSC CXCL8
CXCR4 DDR1 DDR2 DDX17 F5 FANCL FCER1G GIN1 GNG8 GOLPH3 GP1BA GP6 ICAM1 ICAM2 ICAM3 IL11 IL2 ITGA1 ITGA2B ITGA3 ITGA4 ITGA5 ITGA6 ITGAL ITGAM
ITGAV ITGAX ITGB1 ITGB2 ITGB3 LAD1 LAMA3 LBX1 LCP2 LIF MATN1 MGAM MMP1 MUCL3 NAGS NCAM1 NHS NLRP14 P2RY12 PLCG2 PROM1 PTGFRN PTGIR PTK2 RAP1A
RAP1B RNF217-AS1 RPS21 S100A9 SDC1 SDC2 SELE SELL SELP SETD2 SLC3A2 SRC SRRM1 SYK TK1 TMC6 TNF TNFSF9 VAV1 VCAM1 VTN VWF WDTC1
